# wing disc pattern formation

Organism: Drosophila melanogaster
Source: Gene Ontology annotations
Aspect: biological process
Evidence codes: IDA direct assay; IEA electronic annotation; IGI genetic interaction; IMP mutant phenotype

The process giving rise to the pattern of cell differentiation in the wing imaginal disc.

Genes annotated directly (22):
- fu (fused): involved in, IMP PMID:11839821
- N (Notch): involved in, IMP PMID:19701455; IEA
- sax (saxophone): involved in, IMP PMID:19620392; IMP PMID:9735359
- nito (spenito): involved in, IMP PMID:18174108
- Notum (notum): involved in, IMP PMID:20412775; IMP PMID:22872085
- Ada2b (transcriptional Adaptor 2b): involved in, IGI with mam PMID:16508010
- Nipped-A (Nipped-A): involved in, IGI with mam PMID:16508010; IGI with N PMID:16508010
- gbb (glass bottom boat): involved in, IMP PMID:16643887; IMP PMID:9636086; IMP PMID:9735359
- dpp (decapentaplegic): involved in, IMP PMID:16643887; IGI with gbb PMID:9636086; IMP PMID:9636086; IMP PMID:9735359
- nab (nab): involved in, IMP PMID:17428824
- ihog (interference hedgehog): involved in, IMP PMID:16630821; IGI with boi PMID:21044292
- Dr (Drop): involved in, IMP PMID:16093324
- dally (division abnormally delayed): involved in, IMP PMID:20412775; IMP PMID:22872085
- hh (hedgehog): involved in, IDA PMID:20412775
- disp (dispatched): involved in, IMP PMID:10619433
- put (punt): involved in, IMP PMID:9735359
- dom (domino): involved in, IGI with mam PMID:16508010; IGI with N PMID:16508010
- ds (dachsous): involved in, IMP PMID:15175250
- tkv (thickveins): involved in, IMP PMID:9735359
- boi (brother of ihog): involved in, IGI with ihog PMID:21044292
- spen (split ends): involved in, IMP PMID:18174108
- crb (crumbs): involved in, IEA

Further genes annotated to more specific terms (60):
14-3-3epsilon, AnxB9, ap, bi, capt, cbt, CG14073, CG1943, CG4477, CG5890, CG8149, CG8369, CG8405, chm, ci, cic, Cow, Delta, dlp, drpr, E(spl)mgamma-HLH, en, fng, gammaSnap1, H,
inv, lilli, Mad, MFS14, mir-14, mir-279, mir-282, Mpcp2, Mrp4, mts, nmd, nmo, nuf, osa, Pcif1, peb, pnt, Psn, ptc, Rab7, rasp, sbb, Ser, shn, skd,
Slh, smo, sno, Su(dx), Su(H), Su(Tpl), Sulf1, tara, tsh, vg

Identifier: GO:0035222
Parent terms: is a imaginal disc pattern formation; part of wing disc development
Child terms with annotated genes: wing disc proximal/distal pattern formation (3); wing disc anterior/posterior pattern formation (18); wing disc dorsal/ventral pattern formation (54)
